# SU-14813

Organism: Homo sapiens
Source: Probes & Drugs

Targets (5):
- KIT (KIT proto-oncogene, receptor tyrosine kinase): inhibitor; biochemical pActivity 7.82
- FGFR1 (fibroblast growth factor receptor 1): inhibitor; biochemical pActivity 5.46
- KDR (kinase insert domain receptor): inhibitor; biochemical pActivity 7.97
- FLT1 (fms related receptor tyrosine kinase 1): inhibitor; biochemical pActivity 8.7
- PDGFRB (platelet derived growth factor receptor beta): inhibitor; biochemical pActivity 8.4
